GO term: inner dense plaque of desmosome
Species: Sus scrofa
Database: Gene Ontology annotations
Description: The desmosomal part containing the C-termini of desmoplakins which interact with the keratin intermediate filaments, serving to tether the intermediate filaments to the plasma membrane.
Identifier: GO:0090637
Parent terms: is a cellular anatomical structure; part of desmosome
Aspect: cellular component
Evidence codes: ISS sequence or structural similarity

Genes annotated directly (1):
- VCL (vinculin): located in, ISS
